# TG(18:3(6Z,9Z,12Z)/24:1(15Z)/20:4(5Z,8Z,11Z,14Z))

Organism: Homo sapiens
Source: Harmonizome dataset HMDB Metabolites of Enzymes
Set type: metabolite
Association: protein-metabolite associations by manual literature curation
Measurement: association by literature curation

Genes (34):
PNLIPRP2, DGAT1, APOE, LIPC, APOB, CPT2, PNPLA3, MGLL, LIPE, APOC3, PNLIPRP1, MOGAT2, PLB1, LIPF, APOA5, LIPG, CPT1B, P4HB, CEL, CETP, SLC27A1, LPL, APOA4, PNLIP, MOGAT1,
CD36, MTTP, MOGAT3, PNPLA4, APOA1, CES1, CPT1A, DGAT2, LIPA

Link: http://www.hmdb.ca/metabolites/HMDB53044
